Organism: Homo sapiens
Source: Gene Ontology annotations
Aspect: biological process
Evidence codes: IBA biological aspect of ancestor; IEA electronic annotation; ISS sequence or structural similarity

Genes annotated directly (104):
- ACADL (acyl-CoA dehydrogenase long chain): involved in, ISS PMID:9802886
- ACHE (acetylcholinesterase (Yt blood group)): involved in, IEA; ISS PMID:17038428
- ACSL1 (acyl-CoA synthetase long chain family member 1): involved in, ISS PMID:20620995
- ADCYAP1 (adenylate cyclase activating polypeptide 1): involved in, IEA; ISS PMID:12239106
- ADIPOQ (adiponectin, C1Q and collagen domain containing): involved in, IEA; ISS PMID:24531262; ISS PMID:26166748
- ADIPOR1 (adiponectin receptor 1): involved in, IEA; ISS PMID:24531262
- ADIPOR2 (adiponectin receptor 2): involved in, IEA; ISS PMID:24531262
- ADRB1 (adrenoceptor beta 1): involved in, IEA; ISS PMID:12387862; ISS PMID:22728333
- ADRB2 (adrenoceptor beta 2): involved in, IEA; ISS PMID:12387862
- ADRB3 (adrenoceptor beta 3): involved in, ISS (part of positive regulation of lipid catabolic process); ISS PMID:12387862; ISS PMID:7493988
- ALMS1 (ALMS1 centrosome and basal body associated protein): involved in, ISS PMID:27803297
- ALPL (alkaline phosphatase, biomineralization associated): involved in, ISS; IEA
- APC (APC regulator of Wnt signaling pathway): involved in, ISS PMID:26948948
- APPL2 (adaptor protein, phosphotyrosine interacting with PH domain and leucine zipper 2): involved in, ISS; IEA
- BSCL2 (BSCL2 lipid droplet biogenesis associated, seipin): involved in, ISS PMID:27748422
- CAV1 (caveolin 1): involved in, IEA; ISS PMID:15734843
- CCR2 (C-C motif chemokine receptor 2): involved in, IEA; ISS PMID:24906148
- CD36 (CD36 molecule (CD36 blood group)): involved in, IEA; ISS PMID:25596128
- CEBPB (CCAAT enhancer binding protein beta): involved in, IEA; ISS PMID:15762841
- CIDEA (cell death inducing DFFA like effector a): involved in, ISS
- CMKLR1 (chemerin chemokine-like receptor 1): involved in, IEA; ISS PMID:26972253
- CNOT3 (CCR4-NOT transcription complex subunit 3): involved in, IEA; ISS PMID:28032897
- CPT2 (carnitine palmitoyltransferase 2): involved in, IEA; ISS PMID:25578732
- CXCR4 (C-X-C motif chemokine receptor 4): involved in, ISS PMID:25016030
- DBH (dopamine beta-hydroxylase): involved in, IEA; ISS PMID:9139828
- DECR1 (2,4-dienoyl-CoA reductase 1): involved in, IEA; ISS PMID:19578400
- DIO2 (iodothyronine deiodinase 2): involved in, ISS PMID:11696583
- DYNC1H1 (dynein cytoplasmic 1 heavy chain 1): involved in, IEA; ISS PMID:20887786
- EBF2 (EBF transcription factor 2): involved in, IEA; ISS PMID:26844207
- EHMT1 (euchromatic histone lysine methyltransferase 1): involved in, ISS PMID:24196706
- ELOVL3 (ELOVL fatty acid elongase 3): involved in, IEA; ISS PMID:16326704
- ELOVL6 (ELOVL fatty acid elongase 6): involved in, IEA; ISS PMID:26628376
- EPAS1 (endothelial PAS domain protein 1): involved in, IEA; ISS PMID:26572826
- ESRRG (estrogen related receptor gamma): involved in, IEA; ISS PMID:17229846
- FABP4 (fatty acid binding protein 4): involved in, IEA; ISS PMID:24603714
- FABP5 (fatty acid binding protein 5): involved in, IEA; ISS PMID:24603714
- FFAR4 (free fatty acid receptor 4): involved in, IEA; ISS PMID:27853148
- FGF21 (fibroblast growth factor 21): involved in, IEA; ISS PMID:22302939
- FH (fumarate hydratase): involved in, IEA; ISS PMID:27554470
- G0S2 (G0/G1 switch 2): involved in, IEA; ISS PMID:24556704
- GADD45G (growth arrest and DNA damage inducible gamma): involved in, ISS PMID:25071184
- GATM (glycine amidinotransferase): involved in, IEA; ISS PMID:28844881
- GHRL (ghrelin and obestatin prepropeptide): involved in, IEA; ISS PMID:19666521
- GJA1 (gap junction protein alpha 1): involved in, IEA; ISS PMID:27626200
- GNAS (GNAS complex locus): involved in, ISS PMID:20374964
- GPR3 (G protein-coupled receptor 3): involved in, IEA; ISS PMID:26455425
- GRB10 (growth factor receptor bound protein 10): involved in, IEA; ISS PMID:24746805
- HADH (hydroxyacyl-CoA dehydrogenase): involved in, IEA; ISS PMID:21990309
- HCRT (hypocretin neuropeptide precursor): involved in, IEA; ISS PMID:23700511
- HDAC3 (histone deacetylase 3): involved in, IEA; ISS PMID:28614293
- HSF1 (heat shock transcription factor 1): involved in, IEA; ISS PMID:26344102
- IGF1R (insulin like growth factor 1 receptor): involved in, ISS PMID:26910308
- IL13 (interleukin 13): involved in, IEA; ISS PMID:24906148
- IL18 (interleukin 18): involved in, IEA; ISS PMID:26656097
- IL4 (interleukin 4): involved in, ISS PMID:24906148
- IL4R (interleukin 4 receptor): involved in, IEA; ISS PMID:24906148
- IRF4 (interferon regulatory factor 4): involved in, IEA; ISS PMID:24995979
- JAK2 (Janus kinase 2): involved in, IEA; ISS PMID:26515423
- KDM1A (lysine demethylase 1A): involved in, IEA; ISS PMID:27566776
- KDM3A (lysine demethylase 3A): involved in, IEA; ISS PMID:19194461
- KDM6B (lysine demethylase 6B): involved in, IEA; ISS PMID:26625958
- KSR2 (kinase suppressor of ras 2): involved in, IEA; ISS PMID:28180061
- LCN2 (lipocalin 2): involved in, IEA; ISS PMID:20332347
- LEP (leptin): involved in, IEA; ISS PMID:27986616
- LEPR (leptin receptor): involved in, IEA; ISS PMID:11003997
- LETMD1 (LETM1 domain containing 1): involved in, IEA; ISS PMID:34910916
- LPIN1 (lipin 1): involved in, ISS PMID:23028044
- MFAP2 (microfibril associated protein 2): involved in, IEA; ISS PMID:24458361
- MFN2 (mitofusin 2): involved in, IEA; ISS PMID:28539390
- OGT (O-linked N-acetylglucosamine (GlcNAc) transferase): involved in, IEA; ISS PMID:28637651
- OMA1 (OMA1 zinc metallopeptidase): involved in, IEA; ISS PMID:22433842
- OVOL2 (ovo like zinc finger 2): involved in, ISS PMID:36228616
- OXT (oxytocin/neurophysin I prepropeptide): involved in, IEA; ISS PMID:18071238
- OXTR (oxytocin receptor): involved in, IEA; ISS PMID:24002032
- PDGFC (platelet derived growth factor C): involved in, IEA; ISS PMID:27492130
- PEMT (phosphatidylethanolamine N-methyltransferase): involved in, IEA; ISS PMID:26113536
- PER2 (period circadian regulator 2): involved in, ISS PMID:24049733
- PHOX2B (paired like homeobox 2B): involved in, IEA; ISS PMID:21977017
- PLAC8 (placenta associated 8): involved in, IEA; ISS PMID:21982742
- PPARGC1A (PPARG coactivator 1 alpha): involved in, ISS; IEA; ISS PMID:15454086
- PPARGC1B (PPARG coactivator 1 beta): involved in, IEA; ISS PMID:17090215
- PRDM16 (PR/SET domain 16): involved in, ISS; ISS PMID:24439384; ISS PMID:24703692
- PRKAB1 (protein kinase AMP-activated non-catalytic subunit beta 1): involved in, IEA; ISS PMID:27411013
- PRKAB2 (protein kinase AMP-activated non-catalytic subunit beta 2): involved in, IEA; ISS PMID:27411013
- PRLR (prolactin receptor): involved in, IEA; ISS PMID:18253483
- PTH2R (parathyroid hormone 2 receptor): involved in, IEA; ISS PMID:22159128
- SCD (stearoyl-CoA desaturase): involved in, ISS PMID:15210843; ISS PMID:19429677
- SFXN5 (sideroflexin 5): involved in, IEA
- SIRT6 (sirtuin 6): involved in, ISS; IEA; ISS PMID:28723567
- SLN (sarcolipin): involved in, ISS PMID:22961106
- SMARCA4 (SWI/SNF related BAF chromatin remodeling complex subunit ATPase 4): involved in, IEA; ISS PMID:34910916
- STAT6 (signal transducer and activator of transcription 6): involved in, IEA; ISS PMID:24906148
- SYK (spleen associated tyrosine kinase): involved in, IEA; ISS PMID:29235464
- THRA (thyroid hormone receptor alpha): involved in, IEA; ISS PMID:21652727
- TRPM8 (transient receptor potential cation channel subfamily M member 8): involved in, IBA; IEA; ISS PMID:22241835
- TRPV2 (transient receptor potential cation channel subfamily V member 2): involved in, IEA; ISS PMID:26882545
- TSHR (thyroid stimulating hormone receptor): involved in, IEA; ISS PMID:18559984
- UCP1 (uncoupling protein 1): involved in, ISS; IBA; IEA; ISS PMID:28630339
- UCP2 (uncoupling protein 2): involved in, IBA; IEA; ISS PMID:28130074
- UCP3 (uncoupling protein 3): involved in, IBA
- VEGFA (vascular endothelial growth factor A): involved in, IEA; ISS PMID:26683794
- YBX2 (Y-box binding protein 2): involved in, ISS PMID:28970281
- ZBTB7B (zinc finger and BTB domain containing 7B): involved in, IEA; ISS PMID:28784777
- ZNF516 (zinc finger protein 516): involved in, IEA; ISS PMID:25578880

GO term: positive regulation of cold-induced thermogenesis
Any process that activates or increases the frequency, rate or extent of cold-induced thermogenesis.
Identifier: GO:0120162
Parent terms: is a positive regulation of multicellular organismal process; is a regulation of cold-induced thermogenesis
Regulates: positively regulates cold-induced thermogenesis
